# mandibulofacial dysostosis with alopecia

Organism: Rattus norvegicus
Source: Rat Genome Database disease ontology annotations
Evidence codes: ISO sequence orthology; ISS sequence or structural similarity

A syndrome characterized by malar and mandibular hypoplasia, typically associated with abnormalities of the ears and eyelids, and with alopecia.

Genes annotated directly (1):
- Ednra (endothelin receptor type A): ISO from OMIM; ISO from ClinVar PMID:25741868; ISS from MouseDO

Identifier: DOID:0060365
Synonyms: MFDA
Parent terms: is a syndrome; is a Mandibulofacial Dysostosis; is a alopecia
